# abnormal T cell receptor delta chain V(D)J recombination

Organism: Mus musculus
Source: Mouse Genome Informatics, Mammalian Phenotype annotations of single-gene genotypes

any anomaly in the process by which V, D, and J segments of the T cell receptor delta chain are recombined

Genes whose perturbation gives this phenotype (4):
- Rnf168 (ring finger protein 168): Rnf168<Gt(156B6)Cmhd>/Rnf168<Gt(156B6)Cmhd> PMID:21552324; Rnf168<Gt(405F11)Cmhd>/Rnf168<Gt(405F11)Cmhd> PMID:21552324
- Prkdc (protein kinase, DNA activated, catalytic polypeptide): Prkdc<tm1Gcl>/Prkdc<tm1Gcl> PMID:9990036; Prkdc<tm1Get>/Prkdc<tm1Get> PMID:9768755
- Lat (linker for activation of T cells): Lat<tm8.1(CD2,-ECFP)Mal>/Lat<tm8.1(CD2,-ECFP)Mal> PMID:19701892
- Tcrd-V1 (T cell receptor delta, variable 1): Tcrd-V1<tm1Kjk>/Tcrd-V1<tm1Kjk> PMID:11034374; Tcrd-V1<tm1Kjk>/Tcrd-V1<tm1Kjk> PMID:17981152

Identifier: MP:0008759
Synonyms: abnormal T cell receptor delta chain V(D)J joining; abnormal T cell receptor delta chain V(D)J rearrangement; abnormal T cell receptor delta chain V-D-J joining; abnormal T cell receptor delta chain V-D-J rearrangement; abnormal T cell receptor delta chain V-D-J recombination; abnormal T-cell receptor delta chain V(D)J recombination
Parent terms: is a abnormal T cell receptor V(D)J recombination
